Organism: Homo sapiens
Source: Rat Genome Database disease ontology annotations
Evidence codes: IAGP association of genotype and phenotype

Genes annotated directly (1):
- ALG14 (ALG14 UDP-N-acetylglucosaminyltransferase subunit): IAGP from OMIM; IAGP from ClinVar PMID:16199547; IAGP from ClinVar PMID:17576681; 3 more

Disease: congenital myasthenic syndrome 15
A congenital myasthenic syndrome characterized by onset of progressive fatigable proximal muscle weakness in childhood that has material basis in compound heterozygous mutation in the ALG14 gene on chromosome 1p21.
Identifier: DOID:0110658
Synonyms: CMS15; CMSWTA; congenital myasthenic syndrome 15 without tubular aggregates; congenital myasthenic syndrome without tubular aggregates
Parent terms: is a autosomal recessive disease; is a congenital myasthenic syndrome
